Organism: Homo sapiens
Source: Enrichr library Rare Diseases AutoRIF Gene Lists
Set type: genes associated with a disease
Resource: https://amp.pharm.mssm.edu/geneshot/

Genes (50):
SPRY2, BID, COL1A1, VIP, MAK, ARC, MMP13, SPRY4, GJB3, PTH, FOS, PALM, CA3, ICAM1, SCT, DPT, HEXA, SRM, C2, CAD, NF1, CAST, FAP, EDA, ADM,
TG, C5, DCC, GJB2, CA4, GAL, SRI, REL, SARAF, RUNX2, REN, GAN, SRC, FDPS, SHH, C3, BAD, MAL, EGF, FOXF1, AGA, PCNA, FGF3, SLA, TNF

Gene list: Fused mandibular incisors
